RRM2B
Homo sapiens, Harmonizome dataset Pathway Commons Protein-Protein Interactions

ribonucleotide reductase M2 B (TP53 inducible). This gene encodes the small subunit of a p53-inducible ribonucleotide reductase. This heterotetrameric enzyme catalyzes the conversion of ribonucleoside diphosphates to deoxyribonucleoside diphosphates. The product of this reaction is necessary for DNA synthesis. Mutations in this gene have been associated with autosomal recessive mitochondrial DNA depletion syndrome, autosomal dominant progressive external ophthalmoplegia-5, and mitochondrial neurogastrointestinal encephalopathy. Alternatively spliced transcript variants have been described.[provided by RefSeq, Feb 2010] (NCBI Entrez Gene Database, 50484)

Link: http://www.ncbi.nlm.nih.gov/gene/50484
Set type: interacting protein
Association: protein-protein associations from low-throughput or high-throughput protein-protein interaction data
Measurement: association by data aggregation

Genes (14):
- RPS27A (ribosomal protein S27a)
- ATRIP (ATR interacting protein)
- MRE11 (MRE11 double strand break repair nuclease)
- TXN (thioredoxin)
- UBC (ubiquitin C)
- RRM1 (ribonucleotide reductase catalytic subunit M1)
- AICDA (activation induced cytidine deaminase)
- NBN (nibrin)
- RAD50 (RAD50 double strand break repair protein)
- MDM2 (MDM2 proto-oncogene)
- TP53 (tumor protein p53)
- ATM (ATM serine/threonine kinase)
- NRF1 (nuclear respiratory factor 1)
- RRM2 (ribonucleotide reductase regulatory subunit M2)
